Organism: Homo sapiens
Source: miEAA, miRTarBase mature

microRNAs (1):
- hsa-miR-296-3p

microRNA set: TTC12
